Relations of Homo sapiens PSPN in curated interaction databases, through Pathway Commons

PSPN interacts with ACTA2 (BioGRID) [PMID 33961781]; GFRA4 (BioGRID/HPRD) [PMID 9740802, 11116144]; KLHL3 (BioGRID) [PMID 33961781]; MICAL1 (BioGRID) [PMID 33961781]; MVB12A (BioGRID) [PMID 33961781]; MYC (BioGRID) [PMID 35013218]; RET (HPRD) [PMID 9740802].